# cysteinyl leukotriene receptor activity (GO:0001631)

Organism: Homo sapiens
Source: miEAA, GO Annotations indirect mature

microRNAs (23):
- hsa-miR-103a-3p
- hsa-miR-107
- hsa-miR-1237-3p
- hsa-miR-1248
- hsa-miR-3162-3p
- hsa-miR-335-5p
- hsa-miR-3714
- hsa-miR-4287
- hsa-miR-4469
- hsa-miR-4685-3p
- hsa-miR-4747-5p
- hsa-miR-4768-5p
- hsa-miR-500a-5p
- hsa-miR-5196-5p
- hsa-miR-605-3p
- hsa-miR-627-3p
- hsa-miR-6832-3p
- hsa-miR-6833-3p
- hsa-miR-6867-3p
- hsa-miR-6868-3p
- hsa-miR-6873-3p
- hsa-miR-7113-3p
- hsa-miR-9500
